Organism: Mus musculus
Source: singleCellBase
Tissue: Lung

Markers, PMID 28886382 (3):
- Col1a1 (collagen, type I, alpha 1)
- Eln (elastin)
- Pdgfra (platelet derived growth factor receptor, alpha polypeptide)

Markers, PMID 30318149 (2):
- Col1a2 (collagen, type I, alpha 2)
- Enpp2 (ectonucleotide pyrophosphatase/phosphodiesterase 2)

Markers, PMID 30318149 (2):
Col1a2 Mfap4

Markers, PMID 30318149 (2):
- Col1a2 (collagen, type I, alpha 2)
- Gucy1a1 (guanylate cyclase 1, soluble, alpha 1)

Markers, PMID 30848683 (3):
- Acta2 (actin alpha 2, smooth muscle, aorta)
- Col1a1 (collagen, type I, alpha 1)
- Ltbp2 (latent transforming growth factor beta binding protein 2)

Markers, PMID 31840053 (1):
- Itga8 (integrin alpha 8)

Markers, PMID 31321669 (1):
Col1a1

Markers, PMID 32461220 (2):
Pdgfra, Wnt5a

Markers, PMID 32473656 (20):
- Ccl6 (C-C motif chemokine ligand 6)
- Krt79 (keratin 79)
- Pdgfra (platelet derived growth factor receptor, alpha polypeptide)
- Ear2 (eosinophil-associated, ribonuclease A family, member 2)
- Fabp5 (fatty acid binding protein 5, epidermal)
- Fabp4 (fatty acid binding protein 4, adipocyte)
- Fabp1 (fatty acid binding protein 1, liver)
- Mpeg1 (macrophage expressed gene 1)
- Atp6v0d2 (ATPase, H+ transporting, lysosomal V0 subunit D2)
- Lpl (lipoprotein lipase)
- Pparg (peroxisome proliferator activated receptor gamma)
- Mrc1 (mannose receptor, C type 1)
- Chil3 (chitinase-like 3)
- Lipa (lipase A, lysosomal acid type)
- Ctss (cathepsin S)
- Abcg1 (ATP binding cassette subfamily G member 1)
- Plet1 (placenta expressed transcript 1)
- Plin2 (perilipin 2)
- Ear1 (eosinophil-associated, ribonuclease A family, member 1)
- Cybb (cytochrome b-245, beta polypeptide)

Markers, PMID 32473656 (7):
- Col13a1 (collagen, type XIII, alpha 1)
- Col14a1 (collagen, type XIV, alpha 1)
- Col1a1 (collagen, type I, alpha 1)
- Eln (elastin)
- Fgf10 (fibroblast growth factor 10)
- Fn1 (fibronectin 1)
- Vcam1 (vascular cell adhesion molecule 1)

Cell type: Fibroblasts, Lung
Subtypes: Matrix-producing fibroblasts; Mooth muscle cells; Matrix fibroblasts; Pericytes; Lipofibroblasts
Papers: Distinct Mesenchymal Lineages and Niches Promote Epithelial Self-Renewal and Myofibrogenesis in the Lung | Lung Single-Cell Signaling Interaction Map Reveals Basophil Role in Macrophage Imprinting | Defining the Activated Fibroblast Population in Lung Fibrosis Using Single-Cell Sequencing | Single-cell connectomic analysis of adult mammalian lungs | Single-cell RNA sequencing profiling of the effects of aging on alveolar stem cells
